Organism: Homo sapiens
Source: Harmonizome dataset GO Biological Process Annotations 2015
Set type: biological process

Genes (10):
HPN, SEMA4D, ITGA2, TGFB2, NPNT, MEF2C, TNF, SMAD3, PPARGC1B, GPLD1

Set: regulation of alkaline phosphatase activity
Any process that modulates the frequency, rate or extent of alkaline phosphatase activity, the catalysis of the reaction: an orthophosphoric monoester + H2O = an alcohol + phosphate, with an alkaline pH optimum. (Gene Ontology, GO_0010692)
Link: http://amigo.geneontology.org/amigo/term/GO:0010692
